congenital disorder of glycosylation
Drosophila melanogaster, Alliance of Genome Resources disease annotations

A carbohydrate metabolic disorder that involves deficient or defective glycosylation of a variety of tissue proteins and/or lipids.

Identifier: DOID:5212
Synonyms: carbohydrate-deficient glycoprotein syndrome; carbohydrate-deficient glycoprotein syndromes; congenital disorders of glycosylation
Parent terms: is a physical disorder; is a carbohydrate metabolic disorder
Child terms with annotated genes: congenital disorder of glycosylation type I (34); congenital disorder of glycosylation type II (25); developmental and epileptic encephalopathy 50 (1); alacrima, achalasia, and impaired intellectual development syndrome (1)
Evidence codes: IEA electronic annotation

Associated genes (8):
- beta4GalNAcTA (beta1,4-N-acetylgalactosaminyltransferase A): implicated via orthology, IEA based on B4GALT1 (Hsa)
- ATP6AP2 (ATPase H+ transporting accessory protein 2): implicated, CEA (ATP6AP2<Δ1>|M{ATP6AP2<L98S>}unspecified) PMID:29127204; CEA (P{GD2871}unspecified) PMID:29127204
- Alg3 (ALG3, alpha-1,3- mannosyltransferase): implicated via orthology, IEA based on ALG3 (Sce)
- CG9485 (uncharacterized protein): implicated via orthology, IEA based on agl-1 (Cel)
- Tango14 (Transport and Golgi organization 14): implicated via orthology, IEA based on NUS1 (Sce)
- Alg1 (ALG1, chitobiosyldiphosphodolichol beta-mannosyltransferase): implicated via orthology, IEA based on ALG1 (Sce)
- sxc (super sex combs): implicated via orthology, IEA based on Ogt (Mmu)
- Pmm2 (Phosphomannomutase type 2): implicated via orthology, IEA based on PMM2 (Hsa)

Further genes annotated to more specific terms (55):
Alg11 Alg12 Alg13 Alg2 Alg7 Alg9 atk cDIP CG11200 CG14671 CG18095 CG3149 CG3792 CG42346 CG42542 CG7071 CG7840 CG9592 CG9853 Cog1 Cog2 Cog3 Cog4 Cog6 Cog7
Cog8 conv Ctns Dolk Dpm1 Dpm2 Dpm3 Edem2 fws GCS1 Gmppa gny Mgat2 Mpi nac Ost48 Ostgamma otu Pgant2 Pgm1 r Stt3A Stt3B Syx5 Tapdelta
Ugalt Uggt VhaAC45 wol xit
